Organism: Homo sapiens
Source: DISEASES (Jensen lab), knowledge channel; confidence from 1 to 5

Genes annotated directly (1):
- RRM2B (ribonucleotide reductase regulatory TP53 inducible subunit M2B): confidence 5, MedlinePlus

Term: mitochondrial DNA depletion syndrome 8A
A mitochondrial DNA depletion syndrome that is characterized by neonatal hypotonia, lactic acidosis, and neurologic deterioration, and has material basis in autosomal recessive inheritance of homozygous or compound heterozygous mutation in the ribonucleotide reductase regulatory TP53 inducible subunit M2B gene on chromosome 8q22.
Identifier: DOID:0080127
Synonyms: mitochondrial DNA depletion syndrome 8A (encephalomyopathic type with renal tubulopathy); mitochondrial DNA depletion syndrome, encephalomyopathic form, with renal tubulopathy, autosomal recessive; mitochondrial myopathy with sensorimotor polyneuropathy, ophthalmoplegia, and pseudo-obstruction; mitochondrial neurogastrointestinal encephalopathy disease; mitochondrial neurogastrointestinal encephalopathy syndrome; MNGIE Disease
Parent terms: is a autosomal recessive disease; is a intestinal pseudo-obstruction; is a syndrome; is a mitochondrial encephalomyopathy; is a Mitochondrial DNA Depletion Syndrome, MNGIE Type
